# Water Intoxication

Organism: Rattus norvegicus
Source: Rat Genome Database disease ontology annotations
Evidence codes: ISO sequence orthology

A condition resulting from the excessive retention of water with sodium depletion.

Genes annotated directly (2):
- Uts2 (urotensin 2): ISO from CTD PMID:16160878
- Oxt (oxytocin/neurophysin I prepropeptide): ISO from CTD PMID:292422

Identifier: DOID:9005289
Parent terms: is a Poisoning; is a Water-Electrolyte Imbalance
